Phenotype: abolished protein processing during vegetative growth
Species: Schizosaccharomyces pombe
Database: PomBase single-locus phenotype annotations
Description: A cell phenotype observed in the vegetative growth phase of the life cycle in which the protein processing does not occur. Processing of all proteins or of one or more specific proteins may be affected. Protein processing is any protein maturation process achieved by the cleavage of a peptide bond or bonds within a protein.
Identifier: FYPO:0001669
Synonyms: protein processing abolished during vegetative growth
Parent terms: is a abnormal protein processing during vegetative growth

Genes whose perturbation gives this phenotype (10):
- dsc1 (ubiquitin-protein ligase E3): dsc1-C634A (amino_acid_mutation, Not assayed or wild type, Western blot assay) PMID:25918164; dsc1-L675D (amino_acid_mutation, Not assayed or wild type, Western blot assay) PMID:25918164
- isp6 (vacuolar serine protease Isp6): isp6delta (deletion, Western blot assay) PMID:25803873; isp6-D221S,H253S,S409A (amino_acid_mutation, Not assayed or wild type, gel electrophoresis) PMID:21153812
- krp1 (kexin): krp1-R102A (amino_acid_mutation, Not assayed or wild type, gel electrophoresis) PMID:8736869
- pca1 (metacaspase Pca1): pca1-C270A (amino_acid_mutation, Not assayed or wild type, Electrophoretic mobility shift assay data) PMID:18653539
- pdf1 (palmitoyl protein thioesterase/ dolichol pyrophosphate phosphatase fusion protein Pdf1): pdf1-R373A (amino_acid_mutation, Not assayed or wild type, sodium dodecyl sulfate polyacrylamide gel electrophoresis) PMID:15075260; pdf1-R363A,R373A (amino_acid_mutation, Not assayed or wild type, sodium dodecyl sulfate polyacrylamide gel electrophoresis) PMID:15075260
- pik3 (phosphatidylinositol 3-kinase Pik3): pik3delta (deletion, microscopy) PMID:9209031
- psp3 (serine protease Psp3): psp3delta (deletion, Western blot assay) PMID:25803873
- scp1 (Sre1 cleavage-activating protein Scap Scp1): scp1-M1 (amino_acid_mutation, Not assayed or wild type, Western blot assay) PMID:25771684; scp1-M6 (partial_amino_acid_deletion, Not assayed or wild type, Western blot assay) PMID:25771684; scp1-M3 (amino_acid_mutation, Not assayed or wild type, Western blot assay) PMID:25771684; 1 more
- sde2 (splicing regulator Sde2): sde2(AAKGG) (amino_acid_mutation, Not assayed or wild type, Western blot assay) PMID:28947618; sde2(GGKAA) (amino_acid_mutation, Not assayed or wild type, Western blot assay) PMID:28947618
- sxa2 (serine carboxypeptidase Sxa2): sxa2-K309A,R310A (amino_acid_mutation, Not assayed or wild type, gel electrophoresis) PMID:10792724
